Periodontitis (acute or chronic)
Homo sapiens, Enrichr library PheWeb 2019

Set type: genes mapped to variants associated with a trait
Resource: http://pheweb.sph.umich.edu/

Genes (20):
- PAX1 (paired box 1)
- CBLN4 (cerebellin 4 precursor)
- TNIP3 (TNFAIP3 interacting protein 3)
- CNTN5 (contactin 5)
- BHLHE40 (basic helix-loop-helix family member e40)
- FRMD5 (FERM domain containing 5)
- DPP6 (dipeptidyl peptidase like 6)
- PRR4 (proline rich 4)
- MSN (moesin)
- TESC (tescalcin)
- PDIA4 (protein disulfide isomerase family A member 4)
- BCOR (BCL6 corepressor)
- THRB (thyroid hormone receptor beta)
- PARN (poly(A)-specific ribonuclease)
- MGAT5B (alpha-1,6-mannosylglycoprotein 6-beta-N-acetylglucosaminyltransferase B)
- PIGG (phosphatidylinositol glycan anchor biosynthesis class G (EMM blood group))
- CDH18 (cadherin 18)
- PCDH10 (protocadherin 10)
- ARHGAP42 (Rho GTPase activating protein 42)
- CTNNA3 (catenin alpha 3)
